# Zfand5

Organism: Mus musculus
Source: miEAA, NPInter mature

microRNAs (4):
mmu-miR-500-3p, mmu-miR-338-3p, mmu-miR-669h-3p, mmu-miR-501-3p
